Pathway: Tenoxicam Action Pathway
Species: Mus musculus
Database: SMPDB, Enrichment Map gene sets
Identifier: SMP0000706
Note: members projected from human orthologs

Genes (28):
- Akr1c18 (aldo-keto reductase family 1, member C18)
- Alox12 (arachidonate 12-lipoxygenase)
- Alox12b (arachidonate 12-lipoxygenase, 12R type)
- Alox15 (arachidonate 15-lipoxygenase)
- Alox5 (arachidonate 5-lipoxygenase)
- Alox8 (arachidonate 8-lipoxygenase)
- Cbr1 (carbonyl reductase 1)
- Cyp2b10 (cytochrome P450, family 2, subfamily b, polypeptide 10)
- Cyp2c65 (cytochrome P450, family 2, subfamily c, polypeptide 65)
- Cyp2e1 (cytochrome P450, family 2, subfamily e, polypeptide 1)
- Cyp2j6 (cytochrome P450, family 2, subfamily j, polypeptide 6)
- Cyp2u1 (cytochrome P450, family 2, subfamily u, polypeptide 1)
- Cyp4a32 (cytochrome P450, family 4, subfamily a, polypeptide 32)
- Cyp4f15 (cytochrome P450, family 4, subfamily f, polypeptide 15)
- Cyp4f17 (cytochrome P450, family 4, subfamily f, polypeptide 17)
- Cyp4f18 (cytochrome P450, family 4, subfamily f, polypeptide 18)
- Ephx2 (epoxide hydrolase 2, cytoplasmic)
- Ggt1 (gamma-glutamyltransferase 1)
- Gpx1 (glutathione peroxidase 1)
- Lta4h (leukotriene A4 hydrolase)
- Ltc4s (leukotriene C4 synthase)
- Prxl2b (peroxiredoxin like 2B)
- Ptgds (prostaglandin D2 synthase (brain))
- Ptges (prostaglandin E synthase)
- Ptgis (prostaglandin I2 (prostacyclin) synthase)
- Ptgs1 (prostaglandin-endoperoxide synthase 1)
- Ptgs2 (prostaglandin-endoperoxide synthase 2)
- Tbxas1 (thromboxane A synthase 1, platelet)
